Phenotype: Sick sinus syndrome
Organism: Homo sapiens
Source: Human Phenotype Ontology gene annotations
An abnormality involving the generation of the action potential by the sinus node and is characterized by an atrial rate inappropriate for physiological requirements. Manifestations include severe sinus bradycardia, sinus pauses or arrest, sinus node exit block, chronic atrial tachyarrhythmias, alternating periods of atrial bradyarrhythmias and tachyarrhythmias, and inappropriate responses of heart rate during exercise or stress.
Identifier: HP:0011704
Synonyms: Sinoatrial node disease
Parent terms: is a Abnormal electrophysiology of sinoatrial node origin; is a Heart block

Genes with this phenotype in their diseases (31):
- CACNB2 (calcium voltage-gated channel auxiliary subunit beta 2): Brugada syndrome (ORPHA:130, occasional)
- RYR2 (ryanodine receptor 2): catecholaminergic polymorphic ventricular tachycardia 1 (OMIM:604772, 1/6)
- NKX2-5 (NK2 homeobox 5): atrial septal defect 7 (OMIM:108900, 1/1)
- CACNA1C (calcium voltage-gated channel subunit alpha1 C): Brugada syndrome (ORPHA:130, occasional)
- KCNE5 (potassium voltage-gated channel subfamily E regulatory subunit 5): Brugada syndrome (ORPHA:130, occasional)
- SCN3B (sodium voltage-gated channel beta subunit 3): Brugada syndrome (ORPHA:130, occasional)
- SCNN1A (sodium channel epithelial 1 subunit alpha): Brugada syndrome (ORPHA:130, occasional)
- KCND3 (potassium voltage-gated channel subfamily D member 3): Brugada syndrome (ORPHA:130, occasional)
- SLMAP (sarcolemma associated protein): Brugada syndrome (ORPHA:130, occasional)
- NPPA (natriuretic peptide A): Isolated atrial standstill (ORPHA:1344, frequent)
- SGO1 (shugoshin 1): chronic atrial and intestinal dysrhythmia (OMIM:616201, 17/17)
- GPD1L (glycerol-3-phosphate dehydrogenase 1 like): Brugada syndrome (ORPHA:130, occasional)
- PKP2 (plakophilin 2): Brugada syndrome (ORPHA:130, occasional)
- SCN2B (sodium voltage-gated channel beta subunit 2): Brugada syndrome (ORPHA:130, occasional)
- AKAP9 (A-kinase anchoring protein 9): Brugada syndrome (ORPHA:130, occasional)
- HCN4 (hyperpolarization activated cyclic nucleotide gated potassium channel 4): sick sinus syndrome 2, autosomal dominant (OMIM:163800, 1/1); Brugada syndrome (ORPHA:130, occasional)
- SCN1B (sodium voltage-gated channel beta subunit 1): Brugada syndrome (ORPHA:130, occasional)
- SCN10A (sodium voltage-gated channel alpha subunit 10): Brugada syndrome (ORPHA:130, occasional)
- EMD (emerin): dilated cardiomyopathy 3C (OMIM:301163, 3/3)
- KCNE3 (potassium voltage-gated channel subfamily E regulatory subunit 3): Brugada syndrome (ORPHA:130, occasional)
- SEMA3A (semaphorin 3A): Brugada syndrome (ORPHA:130, occasional)
- CACNA2D1 (calcium voltage-gated channel auxiliary subunit alpha2delta 1): Brugada syndrome (ORPHA:130, occasional)
- CASQ2 (calsequestrin 2): catecholaminergic polymorphic ventricular tachycardia 1 (OMIM:604772, 1/6)
- TRPM4 (transient receptor potential cation channel subfamily M member 4): Brugada syndrome (ORPHA:130, occasional)
- SCN5A (sodium voltage-gated channel alpha subunit 5): Brugada syndrome (ORPHA:130, occasional); Isolated atrial standstill (ORPHA:1344, frequent); sick sinus syndrome 1 (OMIM:608567)
- TRDN (triadin): catecholaminergic polymorphic ventricular tachycardia 1 (OMIM:604772, 1/6)
- GNB5 (G protein subunit beta 5): language delay and attention deficit-hyperactivity disorder/cognitive impairment with or without cardiac arrhythmia (OMIM:617182, 9/9); Lodder-Merla syndrome, type 1, with impaired intellectual development and cardiac arrhythmia (OMIM:617173, 9/9); GNB5-related intellectual disability-cardiac arrhythmia syndrome (ORPHA:542306, frequent)
- MYH6 (myosin heavy chain 6): Sick Sinus Syndrome 3 (OMIM:614090)
- KCNJ8 (potassium inwardly rectifying channel subfamily J member 8): Brugada syndrome (ORPHA:130, occasional)
- RANGRF (RAN guanine nucleotide release factor): Brugada syndrome (ORPHA:130, occasional)
- ABCC9 (ATP binding cassette subfamily C member 9): Brugada syndrome (ORPHA:130, occasional)
